Kinase: CHEK1 (checkpoint kinase 1)
Species: Homo sapiens
Database: KEA3, STRING library
Content: functional partners from STRING

Associated proteins (2065):
PLK1, FLI1, PDCD4, CENPM, DDX10, DICER1, CA2, UCK1, SMG1, IP6K3, ANLN, GTSE1, CDC23, PLEK, NAE1, USP4, STK38L, RNASEH1, LIN28A, UIMC1, SKP2, SRPK3, TXNDC5, RPLP0, RUVBL2,
SHCBP1, MAP2, H3C11, TAF1, GSK3B, RHOU, MAP3K10, NUP37, MAU2, RBL2, INSIG2, ORC2, RGCC, POU3F3, H2AC6, SKA3, ESPL1, WDR76, SEMA4C, CENPU, KIF15, TCEA1, CENPV, KIF18A, PPA2,
ANKLE1, CDK15, H2AC21, EMSY, TUBA1C, CRY1, RPA4, GINS2, SGO2, KIF11, PRKAA2, PPP3CB, CERS5, RIF1, CTLA4, H3-5, RPS6KA3, PRKACA, BLM, IKBKE, DCTPP1, PSMC5, CCNH, WDR5, EIF2AK3,
PRKAR2A, ZEB2, PPARGC1A, STK32A, DNM2, MX2, E2F7, MNAT1, FNTB, AMPH, PCSK9, YARS1, KRAS, WDTC1, XRCC2, H4C7, UBA2, ERCC6, CSNK1G2, RPS15, PSMC6, SYK, NCAPD2, DUT, H4C8,
CDK8, FOXM1, TSSK3, WDR12, PAX2, CREB1, POLL, UBE2K, CHD7, HSP90AA1, SRSF1, FOXC1, SLF1, RASD2, SULT1E1, UBR2, NCAPG2, NEK3, STK4, BECN1, HECW2, TNF, FGFR1, RAD51AP1, PPP1R13B,
ARFGEF1, SETX, KRT6A, ARF6, POLM, MORF4L1, XAB2, POLN, GAS7, TXN, HIF1A, RPRM, NABP1, ENDOG, PAPOLB, JUN, NUCLEOLIN, ING4, UBE2D1, KHSRP, DAPK2, RBM7, ADIPOQ, FEM1C, CPLANE2,
YEATS4, AKT3, SMC4, MEPE, UCN, NCAPD3, RPA1, CTC1, CBX3, ERCC3, HRAS, IL7, DIABLO, ATP2C1, CDH1, FGF2, CDC5L, FAS, SMC6, DCAF1, WAPL, GAS2L3, DGUOK, EGR1, RECQL,
MSH6, ATG5, PDGFB, MAP3K7, UFD1, PKMYT1, RNF8, RPS10, RRAD, HCST, GNG5, RIT1, TINF2, BLK, EPRS1, UBE2I, HHEX, MCM4, KEAP1, SLX1A, SGK2, GSK3A, CRB2, H2AB3, KNTC1,
DDX5, PPP1R15A, FOXO4, CLSPN, CTPS1, DDX39B, UNG, TIMELESS, MYO5B, NPAT, BRAT1, TRRAP, STK32B, CDK1, H3-3A, PPIL4, POLQ, NXF1, ZRANB3, RAD9B, APEX1, SLC1A7, FANCA, DDIAS, GINS4,
HES1, MCM3, PIK3C2B, H2AC13, YWHAE, MYT1, RAC2, SMURF1, UBXN7, DDX39A, NMT2, AR, ELAVL4, POTEJ, KAT2B, EPCAM, H2AJ, UBC, TERF2, HBE1, ARRDC3, CD24, RAC1, MAPK13, LRRC4C,
TROAP, TP53RK, TK1, POLR3A, NEK9, HDAC8, DIRAS2, WWP1, ZCCHC17, MAPK12, NEIL2, DROSHA, CEBPB, LGR5, STK24, ACTA2, MYOG, ABL1, MATK, EZH2, YWHAB, TRIB3, POLR1G, MIS18BP1, KLF4,
APAF1, DHX33, MAPK4, EEF2K, TP73, PPP2CA, H3C4, MCM9, H2AZ2, APPBP2, SIRT5, POLE, GLI3, DDX59, TOPORS, NQO1, MIS18A, GTF2B, CRY2, H4C5, CAT, CDCA3, H3C8, CDKN1A, MAGEA11,
MAD2L1, UBR5, TGFBR1, PRKAB1, KIF20A, H3C3, WNT9A, ARRDC4, PPP6R1, KDM6A, ATP8B1, PIM2, SUPT16H, RMI2, PPEF2, KIT, MAPKAPK3, MON2, PML, STN1, DEPDC1, CDC73, UBB, H2BC1, CLK2,
BIVM-ERCC5, FLT4, TEDC2, KDM6B, FES, PPEF1, H3C13, LBX1, MAP2K1, CD40, GNE, BIRC3, BCL10, CHFR, E2F1, DDX31, SPRY2, BHLHE40, VWA5A, MAP2K3, PRRT2, LDLRAP1, BICRA, RASL10B, MND1,
GTF2H4, CTSV, TP53AIP1, MACROH2A1, IMPDH1, PHLPP2, STK38, ERBB2, ECT2L, CHD1L, CDK5, HSP90AB1, HASPIN, PPP5D1P, HNRNPA0, EPHA2, IL2, DHX9, CINP, NANOG, PRIMA1, POC1A, BORA, CORO1A, CDK5RAP2,
UBE2B, TOP1, FANCC, HELQ, NCAPG, UBE2D2, POTEI, ACTN1, MAGED2, SMARCA2, VRK1, RELA, PTCH2, GTF2F2, NEIL1, RIPK1, IGF1, PTGS2, CXCL12, MED17, PMS1, PRDM10, CCNG2, CCNB1, WT1,
CDC42, UBE2V2, RAP2C, PALS2, NEDD4, PSMC1, RAF1, BRAF, DCK, CD28, ANP32E, CDC27, RPS27A, NEK7, MAP1LC3B, RHOQ, HBA1, FBXL3, NTHL1, AGO2, MELK, CLOCK, MAPK10, BCL2L2, ITGB3BP,
TUBG1, TIGAR, POMC, EIF4G1, KIF14, IGF2, RRM2B, ANAPC11, GTF2H5, MX1, RFWD3, DDX49, TBCE, H3-4, PIP5K1A, UBE2A, PDSS1, POLR2K, H4C13, FBXW7, ATAD2, USP21, ILKAP, UBA52, RHEBL1,
CIP2A, MED21, ORC3, POLR2L, APEH, ARHGAP11B, MRAS, CDC14A, ATP2B3, DAPK3, TP53BP2, BIRC6, SNX11, MAPK6, RNF182, WRN, AKT1S1, MAML1, CENPL, NF2, GADD45A, NELFE, OGG1, DONSON, PPP2R3A,
RAD23A, BRD2, STAT1, ELOA3P, USP19, SNRPB, PRC1, BMX, H3C7, DTYMK, IL3, PDGFRB, STK33, PIK3CB, NUP107, FLNA, CCNE1, POLR2F, ITPKA, PER2, BCL2L1, MRPS6, CDC25B, NOLC1, SSBP1,
PRIM1, CA9, TNNT1, RNF168, BTG2, H2AC11, TICRR, SLX4, CECR2, NELFCD, EPHA4, RASL12, CDC16, H4C3, FOXN3, PARPBP, CHKB, MYLK, STAT3, FANCB, FAAP100, SESN1, STAT5B, SMC1A, TTN,
MUS81, PIK3C2A, CDK5RAP3, MYO19, XAF1, PPARG, MAPK14, ULBP2, DECR1, COPS5, UBR1, JARID2, G2E3, IMPDH2, SQLE, EPHA3, KLRC1, UBA3, H2AC20, MEN1, KAT8, ABCG2, NMNAT1, TOP3A, IP6K2,
MDM2, BCL6, KPNA2, SLC2A6, ZFYVE1, AARS1, MCMBP, CDC6, SPDL1, SERPINE1, IKBKB, RAD51B, NEK6, PPCDC, PSEN1, NOP56, ANXA5, PPP2R1B, POLA2, RPTOR, CSNK1E, TFRC, RRAS, ORC5, TARS1,
SMC1B, FBXO4, ATMIN, JAK3, ANP32A, CYTH1, BABAM1, DIRAS1, ZNF350, POLD2, ARID1A, PDGFRA, MCL1, MARS1, ATF5, FBH1, TRIM28, DCUN1D5, ACTA1, HBA2, NFATC2, FIGNL1, SRPK1, POLR2C, SLC7A11,
LCK, CDC42BPG, SUMO4, GEM, DNM1L, RNF20, DDX54, ELAVL2, ITPKB, STK11, RAD9A, CDC20B, HDAC2, BRDT, RRM2, COPS2, AKT2, CCNK, ZCCHC9, PRDX3, PAK2, FDXR, MUTYH, RPS19BP1, RNASE1,
CDA, RNASEL, PARP2, SMAD4, CDT1, RMI1, ABRAXAS1, PPP2R5D, TLK2, MAD2L2, SIRT2, SET, DCLRE1A, NPRL2, STK32C, DDX56, TMEM14B, FGF4, CPAP, NMU, PAX7, CCT2, MKI67, EEF1E1, DKC1,
MAPK15, SETMAR, MCM5, EHMT2, BAZ2B, FEM1B, KIF22, FBXW4, PNMA2, ERCC5, CCNO, DMC1, DLGAP5, REV1, H2AC18, DARS2, EIF2AK2, ATP2A2, SLC2A12, THOC1, RPEL1, HNRNPUL1, RCC2, RBM3, FAN1,
BCL2L11, TYR, TBP, MBP, FANCD2, PTF1A, RCHY1, ULK3, RNF40, PSMD3, MAP2K6, DDB2, PAK4, TTBK2, ILK, ZNF830, KLRD1, SP1, PAICS, BOLL, MCM2, SPC24, CDK3, ABL2, SMUG1,
NONO, PSMD5, MTPAP, CDCA8, HBZ, DHFR, CD274, MAPK1, IP6K1, H4C12, CCT6A, TCEAL1, ALKBH2, SRRM1, INIP, CBX1, CASP3, RASL11A, ODC1, SLC35B4, TNFRSF1A, INCENP, LRRC4, PRAF2, CHAF1B,
EPHA5, CCNF, MYC, SGK3, NUDT4, ACTG1, ARAF, NBR1, PDK1, WWOX, MET, MAPKAPK2, SPDYA, CACUL1, LRP8, ALK, POLH, MYCN, PTPRD, MAPT, CSNK2A1, GTF2H2, CDADC1, CDK16, SLFN11,
PRIMPOL, DDX46, PNCK, POLE2, RBBP4, KY, FZR1, SUMO3, PPP2R2A, E4F1, RPL39L, REL, GADD45B, NR3C1, PRKAR1B, CIT, PPP1CB, POU5F1, SASS6, NOP58, TGFB1, ING1, ANGPT2, NGEF, PPP4R3B,
ERCC6L, TTBK1, CDK18, ZW10, FLT3, FAAP20, FKBP7, ULBP1, DNAAF11, TNKS2, CFLAR, INO80E, UBE2E2, YES1, AXIN2, UBE2U, SAMHD1, NABP2, HNRNPA1, INTS7, PTPN1, BTK, CDK12, TP63, NEK11,
L1CAM, RAD21, ELAVL3, RPS6KB2, TIPIN, SMARCA4, DNM1, AXIN1, HDAC3, GRB2, NEK1, MTFR2, CDH17, RECQL5, ATM, EIF4E, PALB2, RHOJ, RB1, PIK3CG, POLR1A, EXOSC9, RACGAP1, GCSH, PCNT,
PYCR1, DHX8, STMN1, SNCA, HAT1, APEX2, LRRK2, APOH, SAAL1, CD8A, KAT2A, MYOD1, MYO16, RNASEH2A, LGI1, GGH, USP3, CKAP5, PLAUR, YAP1, SUMO1, BOLA2B, FOXO1, JAK2, SOD2,
TSC2, TGFBR2, DCTD, NEDD1, CCND2, CDKN2C, NUP205, UBE2N, OIP5, GPR132, FA2H, H4C2, WDR97, KIFC1, NUP153, PPP2R5A, SMAD2, RBL1, MRTO4, SETD2, RUVBL1, EP300, AURKC, PPP6R3, MAPK9,
CEP63, ANAPC1, SRCAP, EIF4A3, RAD1, SMAD3, CENPO, CDK6, CETN2, WNT3A, HMGN1, DNTT, E2F4, BRD3, KAT5, SUN1, ROS1, RAP2B, ATP2C2, ERC1, ATP2B2, KRT14, TNKS, NUP155, ARL6IP5,
ALB, PPIL3, UBE2L3, FYN, RAD51, PRKG2, VHL, CCNA1, ATRIP, FRS2, SPRTN, KIF18B, POLR2J, CDK11A, PPP2R2B, CENPS, SMARCAL1, MAST1, KPNB1, RIOK2, CASP9, SYNE2, IRAK1, ATXN3, NFYB,
CHD3, RIPK4, SRGAP2, ATIC, DDX11, CAMK1D, BCAS2, METAP2, CDK7, UHRF1, NF1, FAAP24, H2BC9, PLK2, MYBL2, RPA3, PGR, NT5E, BRAP, PTCH1, REM2, MAPK11, PCNA, MAK16, MED15,
PLAU, CTBP1, CADM1, USP20, ARRDC5, CDKN2AIP, TWIST1, CDKN2B, NCOR1, CERS6, PIK3CD, HSPD1, RFC2, AURKB, ARRDC2, USP44, BAG3, GEMIN2, HAUS1, SMC3, ECT2, DDX28, SIX1, KLRC4, INTS3,
ARFGEF2, MYF5, RAET1E, PDP1, POLR2E, MYB, HUS1, PAPOLG, PAXIP1, RBBP8, CENPK, IRX5, SDHA, CHGB, HELLS, TP53I3, PRKDC, SPC25, CENPW, SIVA1, NFKBIA, NEK8, H2AC4, RPS3, FANCF,
POTEF, SPTLC3, PINX1, HDAC6, CDCA2, NHEJ1, APP, SUMO2, ZGRF1, ARHGAP32, CDC34, CPE, EEPD1, MDM4, NELFB, LEP, H2BC15, ABCG8, HSPB3, CDKN2A, PRKACB, PPP3CA, RFC3, SIRT7, PHLPP1,
PPP1CC, PYCR3, NOTCH2, DDX53, NUDT3, RPA2, CRTC2, CDH2, HPRT1, KIF20B, DDX27, TOP2A, UBE3A, CBX5, DDX23, GINS1, E2F8, CHUK, TENT2, PKM, WNT1, TOP1MT, RHOC, RTEL1, EPHB2,
CDS2, FBL, MCIDAS, CAV1, DDX42, NIN, TP53, HIPK2, INS, SMC5, SLX1B, RRAGC, CDKN3, CYTH4, RPS8, NAT9, MMS22L, NUDT5, USP11, CHKA, PNKP, H3C1, SPHK1, ATF3, PIP5K1B,
USP1, MTBP, DDX3X, CROCC, CSE1L, PIDD1, SEMA4F, SRC, RPS6KA1, SKA1, SKA2, DOT1L, TDG, H2AC25, CUL4B, HDAC4, LIG1, PPM1A, PRKX, BRIP1, CENPI, TXK, CD1D, EEF1B2, CYCS,
NRAS, PARP3, NME1, NIPBL, IKBKG, PIK3CA, GAP43, FANCE, TTI1, PHC3, RIPK3, EWSR1, SPAG5, XIAP, DCAF10, H1-0, PTBP1, CUX1, PIK3R1, POLR2B, MCM8, DLST, DDX55, GAPDHS, UBE4B,
KMO, NPLOC4, CHRNA9, CENPH, PRKAR1A, STK25, CDC37, DDX21, PEF1, CHD1, USP2, PSMG1, SNRPA1, MDC1, RAD52, FADD, PTEN, LIMK1, AURKA, MRPL35, H3C12, PIAS4, WDR73, H4C14, MAP3K8,
THRAP3, ATP2B4, MED13, RFC4, STPG1, CCNP, ALDH1A1, SRPK2, TFF2, AP2B1, MASTL, NTRK1, CETN3, RING1, ATP5F1B, CCDC150, HSPB1, ARRDC1, NARS2, TELO2, SLC2A1, PRR11, YWHAG, DSCC1, SCG2,
RHOT1, RHOD, DCLRE1B, CCNA2, H2AB2, DHX35, SMARCC1, EIF4A2, PRKACG, WWTR1, GTF2F1, APC, VRK2, SEM1, RND3, POLD3, ATP6V1B2, RND2, TSSK1B, PROM1, LMNB1, KIF23, POLR2D, H3C14, PARG,
ING2, MLH1, BARD1, TMEM14C, IGFBP1, MCMDC2, KLRK1, KRT18, MICA, DDB1, FHIT, CUL1, FEN1, YTHDC2, FIRRM, TYMS, KAT6A, ELOC, MSH2, USP8, RERGL, CKS1B, GLI1, YWHAH, IL4,
TRIP13, TDP2, PDIK1L, LIN9, SGO1, H4C1, CNBD2, BUB1, ABCC2, MTOR, DMPK, CDHR1, CDCA7L, FOXL2, MRE11, DNAI7, YBX1, ESS2, CEP164, PSMG2, ATF4, UHRF2, GDF15, BNIP3, CENPA,
MSH5, HNRNPA2B1, CDK17, VEGFA, XRCC1, HGS, PCLAF, TMPO, ASF1A, PIAS1, BMAL1, GEN1, CDC14B, MYO5C, AIMP1, DDO, PRPF19, CDC37L1, ZNF367, RCC1, RAD51C, NSMCE2, UCKL1, H2AZ1, ORC6,
TUBA1A, H4C9, POLR2I, CUL4A, CCNB3, DDI1, CCNG1, CDKN1C, RECQL4, TEP1, FANCL, ERAS, CDC45, CSNK1G1, CIB2, IDH1, ERCC2, PARP4, SNAI1, CDCA5, HPGDS, NIM1K, VCL, RASD1, RAP1A,
RPS6KB1, PPP4R2, UBE2D3, FN1, PRIM2, USP45, UBE2C, PTPRC, SIAH1, MYO5A, XRCC4, CTNNB1, CHTF18, BTG3, WEE1, DBF4, SENP1, STAT5A, EIF4A1, PVALB, GMNN, GART, CYTH3, PNPLA6, PPP1CA,
H4C15, PPP2R1A, PI3, DSN1, SOD1, RHOB, ELL, SMC2, KIF2C, KMT5A, NOS3, SLC38A3, PSMC3IP, WDR83, CDK2, ARL16, TIPRL, PDS5A, RNF4, RHNO1, RAD51D, ACVR1B, FOS, CDCA7, ODAD3,
SH3PXD2A, PIM1, BTRC, ULBP3, CERS2, AXL, EPHB3, DTL, NTS, EGFR, RNF7, ACTL6A, NELFA, NEIL3, HDAC9, LATS2, KMT5B, CHAF1A, CENPQ, ARL1, PSAT1, INSIG1, PTPRF, UBE2R2, BAZ1B,
BCAT1, BUB3, GADD45G, HLTF, FLT1, MCPH1, RPS6, OPHN1, SMARCB1, GML, PSMD11, XPO5, NEDD8, TSSK6, HIP1, BRIX1, CD38, ATP2A1, NFKB1, OLIG2, SIRT4, FBXW5, ERRFI1, TRAIP, MAPK3,
PPP1R13L, USP13, RHOT2, TIA1, HSPB2, RASL11B, RRAGD, EME2, VAV1, IGF2BP3, NBN, BMPR1A, CDC20, H4C6, H2BC26, UCHL5, PRKAA1, RAD18, SMPD2, NUMB, CDS1, AHCY, TRAP1, SF3A3, CAMK1G,
ESCO2, CCP110, JUP, IRS2, TTF2, DDX1, ITCH, CIB3, CUL7, HDAC1, ARHGAP11A, MCM7, RAD50, CHEK2, HSPA1A, PIK3C3, HMGB3, MED28, H2AX, MAP3K9, E2F3, CCNE2, SMARCA1, RICTOR, H2AB1,
ACTG2, CERS3, PCBP4, CASP2, CEP55, AUNIP, STIL, TFPI, NES, PRMT3, RAC3, STK17B, PIK3C2G, CTDP1, BBC3, HMGA2, ETS1, DHX34, SESN2, F2, ACTN2, GFM1, ACTC1, DDX47, PMM2,
BCCIP, BIRC2, CAND1, PLK4, PIM3, CDC42BPB, CREB3L2, PRDX2, MSH3, PI4KB, BRD8, ZFYVE19, EI24, THOC2, NCAPH, SH3PXD2B, SNRPD1, ELOA, CD44, ITPKC, NAMPT, CDC25C, PRPF6, BIRC5, ROCK2,
DDX4, ATAD5, TEN1-CDK3, CHD4, USP7, HNRNPC, IGFBP3, CASP7, TOB2, TTK, RND1, RAD23B, TCHP, BRSK2, NUF2, MMP8, ATP2A3, NCOR2, TCP1, ABCB1, KNSTRN, BACE1, TPR, LGALS4, CENPE,
PSRC1, CERS4, GCH1, ERO1A, DHX40, GAS2L1, MMP9, USP28, CALU, TWNK, HNF4A, NFATC1, SLC7A1, ARPP21, CSK, CDK4, WEE2, SDHC, NFKB2, LDHA, HUWE1, DDN, TDRD12, SLC2A10, PPM1L,
TERT, H3C2, RAD54B, PGK1, DIRAS3, LOX, NOTCH1, RERG, NMT1, PMAIP1, FABP7, CCT3, IFI35, FBXO8, HNRNPK, SLC3A1, RRM1, PAPOLA, SHPRH, RASSF1, ZEB1, DMBT1, USP16, USP43, SIRT1,
HUS1B, NASP, CXCL8, RALB, BDNF, AFP, H3-3B, SLC25A16, CENPF, XRCC3, HSP90B1, CDKN2D, MAP2K7, POLR2A, UBA7, DCLRE1C, H4C16, TNFSF10, SUCLG2, ORC4, HAUS8, ADAM17, POTEE, DEPDC1B, ABCG5,
PERP, DAO, FBLL1, RHOA, PHKA2, TBK1, ZWINT, HFE, DDX6, WDR59, UMPS, UBTF, INPP4B, H2BC21, GLI2, CHGA, PDX1, POLI, LMNA, BRD4, TYROBP, SPO11, UCK2, DBF4B, CCNC,
SUPT5H, ALKBH3, PBX1, CASP8, HNRNPD, TNFSF4, SUV39H1, RHEB, APBB1, MEIOB, PPCS, SIRT6, FBXO6, AARS2, XPO1, CDC42BPA, CARM1, MLH3, TRIB2, BAP1, CAPN13, HCK, RHOBTB1, TPX2, PTBP3,
DIAPH3, ROCK1, NSD2, PPM1D, PBRM1, HLA-DRB5, CAMK4, SMYD2, IGF2BP1, RPS3A, VCP, TMEM14EP, GTF2H1, CDK14, NEK2, CDC25A, MFN2, FBXO5, NUSAP1, MOS, SFN, EGFL7, H3C15, TIAL1, TNS1,
APTX, CSNK2A2, YWHAQ, RPE, IGF1R, CUL5, ACTB, AICDA, CCNT2, APOC3, MAPK8, ADA, CCNI2, HK1, PPA1, EME1, FANCG, CDC7, TNFRSF10A, RAP2A, CMBL, ARHGEF39, MFN1, H3C10, SLC2A13,
PRMT1, TGM5, TLK1, PRKG1, TP53BP1, GMPS, BABAM2, SMO, SMURF2, TENT4A, CDKN1B, PLRG1, TRIB1, H2AC16, POT1, SLBP, ABCC8, CCNI, BMP4, H2AC12, IFNG, STK26, GINS3, NUDT1, SUFU,
DNM3, MCM6, COQ6, BAX, RAB12, UBE2T, ELOA3DP, RHOV, H2AC1, BAZ1A, ARPP19, FASLG, KCTD19, MTHFD1L, ASPM, EPHA7, EIF4EBP1, PASK, IPMK, MYCL, CSNK2B, LIG4, VRK3, ICOSLG, TST,
NUMA1, POLB, E2F6, IL15, BMI1, PPP5C, RAD17, BCL2L14, APLF, RNF2, DNMT3A, USP29, PRKAB2, HSPA5, MLST8, TXNIP, CDCA4, ATRX, CENPC, TSSK4, EGFL8, ELOA2, SLC2A8, FEM1A, DLAT,
ASPA, PTPA, CKAP2, IDH2, RRAS2, NSA2, CST8, PTTG1, DNMT1, TRIP12, CCNT1, SKP1, MBD4, LDB2, ERCC1, TFDP1, POLA1, PHGDH, CCND3, HMGB2, EPHB6, NPM1, STK40, DAXX, CCNB2,
RIOK1, MYLK4, FKBP1C, MICB, DUSP1, DDX24, ALYREF, EHMT1, ATR, HSPA8, PRKAR2B, REM1, E2F5, FANCM, H4C4, PPP6C, PPP6R2, ERCC8, PIF1, CUL3, A1BG-AS1, UBA1, PPP2CB, GCG, CDK9,
HSPA4, XPC, LMNB2, ICAM1, CENPN, CMSS1, KIF4A, ADCY10, USP17L2, H3C6, ISYNA1, FANCI, WDR48, XPA, ICE2, FOXO3, CD34, SRSF2, SIRT3, DNMT3B, ETAA1, KAT7, PRKN, CSNK1D, WDR18,
RAP1B, ZWILCH, DNA2, RHOBTB2, H2AC8, H2AC17, CLDN5, RFC1, ARHGDIA, IGBP1, PLK5, MRC1, HAUS6, TOM1, HMGB1, KITLG, FRMPD4, FER, CNTLN, TOPBP1, NOP53, BRCA1, RAD21L1, PRDX4, RBX1,
RALA, SETD1A, EXO1, CKS2, BRCC3, TSSK2, DDIT3, PPP4R3A, GTF2H3, RTL10, RASGRF1, POLR2H, NUAK1, TXNL1, RIGI, H2AC15, TDP1, GPR149, RBMX, RBBP7, ASF1B, IRAK4, YY1, NDC80, DPPA4,
CAMK1, POLD1, SPAST, LDB1, GAPDH, HMBS, VPS72, RAD54L, APOBEC3B, PARP1, MTHFD1, MCM10, MAPK7, BRSK1, TACC3, RPL5, PPP4C, EIPR1, CTSE, MAP2K5, BUB1B, DDX20, TONSL, SHH, BOLA2,
LIG3, SNAI2, DNAJC10, HMMR, CEP152, RFC5, DDX18, PSMD14, REV3L, ENSA, L3HYPDH, HMOX2, DDX17, PSMD7, RANBP1, TMEM14A, PIMREG, SUV39H2, EPHB1, DDX50, SUPT4H1, ABCC1, CREBBP, DERL2, IL6,
GATA3, RHOH, PTPRS, KRT5, CKAP2L, UBE2M, KDM5B, TOP2B, PPM1G, CUL2, PARP11, TNFRSF10B, ZAP70, DNAJC9, KDM5C, KDR, H3-7, PSMC2, AATF, AKT1, AGRP, GPSM2, ORC1, IRS1, YWHAZ,
SMARCA5, JAK1, ELOB, ZFP36, LRR1, PTGES3, TAF1L, UBE2S, RHOBTB3, SPTLC2, SGK1, REC8, HJURP, SSRP1, CXCR4, ESR1, ATP2B1, KNL1, KDM1A, WDR62, LYN, MAP2K2, NOX4, UPF1, EML4,
RIT2, SRSF10, ATG7, PNPLA7, CCND1, ANAPC5, ELAVL1, DDX51, H4C11, DDX43, SETD7, PPAT, PBK, EGLN3, KSR1, PMS2, NDC1, MGMT, KAT6B, KDM5A, PDIA5, SOX2, PMM1, IBA57, EGF,
ATF2, UBE2L6, MAP1LC3A, ESCO1, RPS19, DCP2, WDHD1, RPS6KA2, POLR2G, PPP2R5B, PRMT5, CYFIP2, ING5, PLK3, RHOG, PI4KA, SACK1D, ARL10, E2F2, SNRPN, BRCA2, RASL10A, RHOF, EP400, INSR,
SAE1, ERCC4, PPP1R10, TERF1, WDFY2, XRCC6, XRCC5, CRADD, DARS1, PAX3, ELSPBP1, CYTH2, NFATC3, APOBEC3G, PTPN23
